microRNA set: ZNF365
Species: Homo sapiens
Database: miEAA, NPInter mature

microRNAs (39):
- hsa-miR-155-3p
- hsa-miR-454-3p
- hsa-miR-876-3p
- hsa-miR-522-3p
- hsa-miR-323b-3p
- hsa-miR-374c-5p
- hsa-miR-33b-3p
- hsa-miR-218-1-3p
- hsa-miR-363-3p
- hsa-miR-4280
- hsa-miR-3126-3p
- hsa-miR-549a-3p
- hsa-miR-149-3p
- hsa-miR-7-2-3p
- hsa-miR-586
- hsa-miR-224-3p
- hsa-miR-18b-5p
- hsa-miR-4254
- hsa-miR-532-3p
- hsa-miR-2115-3p
- hsa-miR-508-3p
- hsa-miR-369-3p
- hsa-miR-204-5p
- hsa-miR-223-3p
- hsa-miR-4735-5p
- hsa-miR-623
- hsa-miR-488-3p
- hsa-miR-539-5p
- hsa-miR-18a-3p
- hsa-miR-708-3p
- hsa-miR-224-5p
- hsa-miR-639
- hsa-miR-33a-3p
- hsa-miR-211-5p
- hsa-miR-10b-3p
- hsa-miR-376c-3p
- hsa-miR-379-3p
- hsa-miR-205-3p
- hsa-miR-760
